Organism: Homo sapiens
Source: Harmonizome dataset Klijn et al., Nat. Biotechnol., 2015 Cell Line Gene Expression Profiles
Set type: cell line
Association: gene-cell line associations by differential expression of gene across cell lines
Measurement: gene expression by RNA-seq

High expression (1046):
RGMB-AS1, SLC39A13, SMTN, ANO10, STAMBPL1, DAPK3, ILK, EVA1B, SPOCD1, MIR637, NABP1, NEK10, NIPAL3, PIP5K1C, CYTOR, LOC100652925, GAS6, TMEM158, WNT5B, GPR176, XKR8, CENPT, FLNC, BDNF-AS, SLC12A4,
NECTIN3, IRAG1, LOC645513, ARSK, CASS4, PDE5A, HERC4, SPON2, CAMTA2, RASGRF2, NEXN-AS1, MXRA8, TSLIG3A, BDNF, LTBP2, NPHP3-AS1, TGFB1I1, MMP19, MIR22HG, RHBDF1, RGMB, MAP1A, RND3, HSPB6, ZBTB47,
MCOLN1, ANKRD53, TPM2, PLXNA3, WLS, RCN3, PCSK7, ATOSB, PLA2G15, MIER2, CHAC1, ZYX, PMM1, UACA, RTL8C, POTEJ, ZEB1, RTN4, TEX28, KCTD10, CTSK, ITGA5, TMEM115, LOC100287837, NPHP3-ACAD11,
EFEMP2, PLPP3, RPL23AP82, POTEI, CREB3, SGTB, EMILIN1, HIC1, SELENOM, PHLDB1, ABHD5, NAGK, LRRC17, SEPTIN11, CPED1, RECK, MIR671, NPHP3, DUSP14, P3H3, MAP2K3, NID2, CLIP3, MIR4743, LINC00933,
NEXN, CORIN, PPP1R12C, TMEM106A, NDEL1, FKRP, CSGALNACT2, LMOD1, MFGE8, A1BG-AS1, MAPK3, KLC1, KANK2, NPR2, CLMP, TNS1, LRP1, FAM114A1, ARHGEF17, CCDC81, VASN, TRPV2, AP2A1, ACAD11, GLIPR1,
CCDC107, RAB43, ENG, HERC3, CHPF2, SAMD4A, CHN1, ZNF668, TPRG1L, SMPD1, COPZ2, PDLIM7, LARP6, MIR4435-2HG, MBNL1-AS1, COX7A1, MYLK-AS1, GPSM1, TAGLN, MICA, RAB3B, SCFD2, IFFO1, LOC100507507, RAB11FIP5,
CTIF, LAMA2, POFUT2, LTBP1, MIR1181, ZDHHC8, SEMA7A, COL1A1, SNPH, PDLIM2, ITPRIP, RUSC2, PLCD1, RASSF1, HTR7P1, TIMP1, LRRN4CL, BTN2A1, LOC100130331, TICAM2, LMO7, SH3BP5L, JOSD2, SLC61A1, RFNG,
DLL4, POLR2L, SGSH, VWA5A, DHDDS, DYNLT4, MRAS, SPRED3, LOC100652768, PLPPR2, MYL9, CLIP2, BBS7, MAN2B2, DUSP1, MT2A, RABEP2, SMURF2, RTL8B, SEC31A, LBH, SYDE1, MIRLET7BHG, STOML1, CCN2,
PLSCR3, SPAG8, UBE2Q2P1, NAV1, MYLK, ACTA2, EHD1, PLK3, ACTR1A, SEC24D, SGCB, C11orf24, PTGS1, GLT8D2, PALM2AKAP2, CNN1, PVR, SERTAD1, PELO, KDELR3, LMF2, ANXA6, TACC1, NT5E, ZC3H7B,
GPR68, MAGI2, TEAD3, DLGAP4, CD4, SLC17A5, PTCHD3P1, TPBG, BCL2L2, TRIOBP, INMT-MINDY4, ARHGAP24, SLC38A12, FHIP2B, TMEM234, SLC38A7, ATP2B4, C10orf55, PEAK1, F2R, FYCO1, FKBP1A-SDCBP2, PLCB4, LIMS2, YIPF3,
ABLIM3, TWSG1, TNFSF12, ARSA, CAMK1, MUL1, CYB5R3, SIN3B, TLN1, BACE1-AS, LRP10, SYNE1, NAV3, ZBTB4, CKAP4, RNH1, QSOX1, RAB23, ANKRD42, GK, SCYL1, LOC100130172, TOR1B, MGAT5, RIPOR3,
NRBP2, COL12A1, MIR22, VAMP5, DNAAF9, HEBP1, NIBAN2, PLIN3, GOLGA6L5P, DAB2, EHD2, RRBP1, TSC22D2, SSC5D, PRAF2, FGF2, SEC13, LOC284023, MGAT1, SLC20A2, SIDT2, SPRN, ANXA5, SH3BGRL3, SLC36A1,
FICD, TMEM256-PLSCR3, SCARF2, ABCC4, MGLL, SLC22A4, PLEKHO2, SH3PXD2A, PHLDA2, BTN2A3P, C1S, MYO9B, CNNM2, ADD1, FBXL2, TMED7-TICAM2, PCOLCE-AS1, BCAR1, SH2D5, RBPJ, APBA1, PLBD2, CREB3L1, LZTR1, NHERF2,
RIC8A, NUDT6, ADAP2, CTTNBP2NL, KATNAL1, TAX1BP3, ADCY9, PPP2R5B, SLC35C1, STXBP5-AS1, ATP10D, CRLF1, BIRC2, PALLD, MEIS3, DDAH1, CBARP, VPS53, A1BG, SNTB2, ARMCX3-AS1, LOC100289580, ARHGAP1, SERINC2, DLG4,
CSRP1, IGFBP4, TECPR2, SCARA3, CCDC92, HCFC2, GIT2, DCTN1, TMEM214, CDIPT, PLEKHO1, KIF17, DUSP3, EPG5, DGCR11, C3orf18, GBP3, COL6A2, GPX3, LOC100507156, RILPL1, LTBR, CERCAM, STX12, ADAM19,
PBLD, PCOLCE, PHETA2, ITPRIPL2, USP35, MYADM, PTPN21, CHST7, MXD4, GNA11, RNF24, ARID5B, RABAC1, ACO1, VPS9D1, COL16A1, CITED2, PKD2, SLC49A3, RASA3, LATS2, CNPY4, TRAK2, LOX, ACOX3,
SCN1B, ECM1, RRAGA, KCTD9, MANBA, IRS1, FDX2, RBMS2, ATP6V0C, PEA15, BACE1, WASHC2C, TUBB6, BTBD19, MAP3K7CL, PLAU, MIR4685, TSPAN4, SPRYD3, MYDGF, KLHDC8B, YIPF5, IKBIP, PCOTH, TXNDC15,
ASB6, TNFRSF10D, MFSD1, CDC42EP2, ACTN1, ZNF154, LRRC8C, GSTM2, LOC145694, COL6A1, EVI5L, LOC124685, CDC37, GOLGA3, ADGRA2, DDR2, ADM, DCUN1D3, TMEM127, LMBR1L, MVP, CRK, SOCS3, SKI, DACT3,
ANGPTL4, PNPLA6, TOR4A, KIF7, MSRA, VPS18, CAMK2D, LCAT, WDR1, IFI27L2, EMP3, ATG101, TPST2, CCDC102B, TFE3, ST6GALNAC6, DIPK1A, NR2F1, COL5A3, ERCC2, APC, CCDC50, LOC100286925, NPC1, RAPGEF2,
LOC100510710, EOGT, KLHL21, PEAR1, ARHGAP10, GAS2L1, FRMD6, SMIM29, PYROXD2, TBC1D19, METRNL, NOMO2, GBA1LP, KCTD21-AS1, CNN2, FBN1, CIMIP2B, KLF6, ACTRT3, TMEM184B, MRC2, FLYWCH1, EXT1, DENND3, CD81,
GABARAPL1, TCTA, C2CD2, NBEAL1, FER1L5, CORO1C, DZIP1L, GOLIM4, RAI14, MIR23AHG, INAFM1, SNX18, STX4, SECISBP2L, LOXL2, PPP6R2, PITRM1-AS1, MT1X, KIRREL3, CC2D2A, CDR2, LRRC8A, FSTL3, TPM4, COL4A2,
RASA1, SERINC1, C1R, CERS5, CTHRC1, SOCS5, FBXL9P, P4HA2, MAGED1, C1QTNF9B, IL11, SLC5A10, PGM3, SMAD7, P2RX5-TAX1BP3, EME2, SERPINE1, PTPN23, DMWD, PARVA, LAMB2, NCDN, EPAS1, SRGAP1, SLC30A4,
DMPK, STBD1, SH3BP4, SACK1G, SAMD14, FRMD8, FKBP14, ZCCHC24, FKBP1A, AP5Z1, MAP7D1, NTAN1, NBPF15, FHIP2A, FGFR1, PHF1, MT1E, KIF1C, SLC31A2, PLAUR, MICAL2, SLC35F5, MARVELD1, SEMA3A, MDGA1,
MAP4, P3H1, DDA1, SPG7, SEC23A, GPX8, XYLT2, SCAMP4, RPLP0P2, AMIGO1, LINC01140, ARSB, SAP30L-AS1, SLC2A13, CALD1, CCND1, WDR45, TRPM4, APBB1, GADD45B, RSU1, WDR47, FAM47E-STBD1, GARIN1A, ELOVL1,
ZFYVE28, ARF4, LRRC41, IQSEC2, APPL2, STAM2, HS6ST1, NPTN, ADAMTSL4, NAALADL1, IL6ST, CD99, FMN1, DORIP1, ARMH4, PAPSS2, SLC35B3, GORASP1, CKMT2, SERPINB8, FBXL13, TSPO, SLC16A6, BTBD9, BORCS8,
TRIM3, ACVR1, IGFBP6, GALNT6, ELL2, CIMIP7, GRK5, STPG1, TAOK2, AOX1, CNTNAP1, BPGM, DYRK3, DNAJC30, ZNF579, ADAMTS7, MON1A, PPARD, CSPG4, STXBP5, RAET1E-AS1, ANKRD13A, STARD13, DCBLD1, RAET1G,
RNF185, MAPKBP1, PLEKHM1, MIR4800, CCDC85B, EXOG, DRP2, GLIPR2, PXDC1, SOCS2, LOC100507053, OXTR, DRAP1, PLEKHG2, MICAL1, B3GNT9, TMCO4, CACNA1C, NACAD, JCAD, BTRC, NAB2, GNAI2, GBE1, ZHX3,
FZD7, TSC22D1-AS1, RDH5, TMEM263, PCYT1A, PKD2L2, SLC31A1, PODNL1, TOR1A, HABP4, SLC30A1, ZNF497, PCDHGB5, GAL3ST4, TBC1D8B, ASB1, GEMIN2P2, CALHM2, AP1M1, PHACTR2, GNPTG, EIF4G3, FAM86DP, RNASEK, MAP3K5,
SNX19, RAP1GDS1, CDH4, KLHL18, PANX1, DPH3, GBA1, GBP1, FCHSD1, CTSL, RNA28S5, CTNS, ANTXR1, ATP7A, PIK3IP1, SLC13A4, TRAPPC14, FERMT2, ANKRD34A, SNAPC3, CRIM1, ACAP3, TP53I3, ATP8B1, NCLN,
SNX33, UBTD1, GPC1, KLF2, SPATA1, PDE4C, LPP, FADS3, GBF1, CROT, ABCC10, MPZL1, UBXN6, LZTS2, CDKN1A, TGFBI, CACNB3, KDSR, STIMATE-MUSTN1, LOC100505549, CNIH3, DEXI, VCL, TNFSF4, DRAM1,
KLHL20, ARR3, NUMB, MAN2A1, VAMP3, TGFBR2, GMPPB, CFL2, ARMC9, WIPI1, ITGA1, SCN8A, DIP2C, TNFRSF12A, POMT1, TM2D2, TVP23B, SPRY4, ITGB5, PI4K2A, ZDHHC7, ATOH8, PRICKLE2, SLC35D1, MMP14,
USP53, KRR1, COL7A1, ITGB1, WDR37, OSBPL5, CCDC80, MOSMO, RMDN3, PCDHGA4, CDR2L, NECAP2, GSTO1, AVEN, PCDHGB4, MGARP, PPP1R18, FHOD3, MACF1, IGDCC4, ARMCX3, RANGAP1, FAM13B, TMEM240, LOC100505564,
TSC1, MAPRE3, ATP8B2, PLEKHH2, MAPK7, COG1, MGRN1, MARK4, MAP1S, FRY, WASH2P, MAP1LC3A, TOM1L2, ENTPD7, ANTXR2, RNF25, SDF2, HEXA-AS1, TAMALIN, MYL5, TCIRG1, GYS1, WTIP, TOM1, KIFBP,
PCDHGA12, NR4A1, USP46, APH1B, GPRASP1, GPR135, TMX3, SRF, PPM1F, PRSS12, PCDHGA2, HPS1, PCDHGB7, TBC1D2B, PCDHGA10, PCDHGA11, SORBS3, ZNF578, SUSD1, IL4R, PCDHGB3, GALNS, ELMOD3, PCDHGA7, MPG,
PCDHGA6, SLC38A2, CALCOCO1, NLRP1, MTCH1, LOC100506023, CYBRD1, B4GALT7, CLIC4, SAR1A, DHX29, TTLL7, CD63, MEIS1, PCDHGA5, GOLGA2, NCKAP5L, PI4KB, PCDHGA8, SHISA5, MTSS2, ACP2, FBLIM1, TBC1D2, PCDHGA3,
SLC1A1, PCDHGC5, SLFN5, RPS6KA2, PCDHGC4, LDLRAD2, PCDHGB6, PCDHGB1, TSPAN5, PCDHGA1, PCDHGA9, AZIN2, MCFD2, SLC23A3, TSTD3P, TRAM2, PCDHGB2, LRRFIP2, LOC100268168, TMEM175, TUBA1A, ADAMTSL5, HGSNAT, PPP1R15A, TNS2,
PTPRK, CEP170, RFTN1, BICD2, DNAH5, ETHE1, KIAA1614, KCTD21, ABCC1, ANKS3, LOC100294033, ATL1, CORO6, DOCK4, DAP, KCTD17, PLEKHM2, TMEM131, PLAGL1, STC2, PIEZO1, PITRM1, ARL10, CCNDBP1, PAQR5,
ULBP2, YJU2B, CCDC9, CAB39L, WDR44, CAVIN1, SLC4A8, CAP1, CYB5R1, CCDC71L, EPB41L5, ESYT1, TRIM46, DBN1, ITGA10, RPL23AP7, BRI3, RP2, MYO1C, CALU, KIAA0513, IPO13, HACD1, POU6F1, ZACN,
NR1D1, MOB1B, ALDH1L2, TIMP2, ACTR8, CARD9, RCN1, CMYA5, SLC26A11, CHIC2, CSRNP1, UBE2E3, MTMR9LP, TRIM8, MFAP4, ARHGEF25, WFS1, SNRPGP15, JAM3, ABHD16B, LGALS1, TRNP1, ZFAND5, RTCA, OAF,
AKT1S1, CD44, ITGA2, EXOC6B, S1PR2, LOC407835, VASP, MSN, ATP6V0D1, COL5A2, DHRS7, WDFY2, ARHGEF28, ACSL4, CCSER2, UBALD1, FBXW5, MIR635, RER1, ACTR3, VAT1, RHOC, NRGN, NUMBL, ANKRD52,
SFXN3, BMPR2, RFTN2, SHC4, C12orf75, PARD3B, FARP1, NR3C2, SPAG7, FEZ1, SH3RF1, STING1, MIR4469, SYNJ1, ARHGAP23, AEBP1, ALCAM, ARHGEF40, ADPGK-AS1, TRAPPC1, SBDS, CDC50A, GDF11, CD72, ERLEC1,
DGKQ, RELCH, ROCK1, MAFK, ANKLE2, SVIL, TSPAN10, HBEGF, MIB2, PKIG, DNMBP-AS1, NAT9, SMG6, MARCHF2, CCDC136, GPN2, ITGA7, STX1B, EIF2AK4, PSMD9, SKIC3

Low expression (546):
DKFZP586I1420, LSM5, MATR3, RBIS, RMND5A, ZNRF2, SNRPG, NDUFA5, CETN3, HSPE1, CBX3, COX7B, PFDN4, POU2F1, RPS15A, HSPE1-MOB4, ITGB3BP, RPA3, PSMA2, MAK, LSM3, COX6C, TFAM, MBTD1, SUB1,
SEM1, RND1, PPIG, POLR2K, UQCRB, MIX23, TPRKB, COX7C, SF3B6, LSM8, EIF3E, PRUNE1, U2SURP, RUMY1, PHOSPHO2-KLHL23, CMTM8, MMAB, RPS6KA1, GEMIN2, NFE2, APOO, CYRIB, COA1, ESCO1, MRPL13,
YEATS4, ZCCHC10, SNRPD1, N4BP2, ANP32A, SLIRP, RPL37, BCL2L11, RPL30, SSBP1, PHF14, TAF4, OTX1, KLHL23, KCNIP4, UNC5CL, NDUFB3, GEMIN8P4, RPS24, SP4, CHRNB2, PSMA4, USP37, ELOVL7, SNX10,
SNRPE, CHRNA3, NUSAP1, ZNHIT3, DRC10, PTGES3, MCIDAS, ICE2, TUBD1, HNRNPA2B1, THAP9, STOX1, NUDCD2, FLVCR1-DT, LOC100287896, PRIM1, GGCT, CHD7, MRPL47, CENPH, NOP58, DDX18, ANAPC10, RCC2, LMNB1,
PIGA, CKS1B, EFNA3, LOC401068, DBF4, FAM117B, RPS23, SBK1, SET, CLMN, PTMA, AKAP1, ZNF766, ENY2, MCCC2, RSRC1, SIN3A, NKAPP1, NOLC1, GPR19, CEP95, TAS2R5, CRIPT, CMSS1, KLB,
TPD52, GPBP1, CHRNA5, RFC5, TTC32, PSMA3, BEND3, CA14, HSP90AB2P, DEPDC1B, ANAPC16, DPY30, CIAO2A, SFPQ, GATAD2B, LOC646778, TATDN1, LIPT2, KIAA1958, ACTL6A, PAICS, LOC338667, SNRPF, TMEM97, ACTR6,
PPP1CB, DNAJC19, ZC3H8, ZC3H15, EPOP, CKS2, NAE1, FSAF1, ZCRB1, RPS27A, LRRC58, SINHCAF, MTHFS, TCF20, OARD1, HSPD1, BCOR, TFAP4, ZBTB14, RBMX, MYBL2, H2AZ1, CDK1, COA5, ATP5PO,
CCDC117, CTDSPL2, WDR89, RNF138, PNPT1, CDKN3, BICDL1, HNRNPU, HAT1, PDIK1L, HDGF, DCLRE1A, DCP2, H2AZ2, ANP32CP, TBL1XR1, WFIKKN1, RBBP4, LOC283588, NUCLEOLIN, ZFAS1, TBC1D31, MRPS33, PPIH, NEK2,
C10orf95-AS1, RSBN1L, MELTF-AS1, POLR1B, USP42, CNOT6L, UTP18, AOX2P, NR6A1, CCDC34, SRSF7, RBM8A, TEX14, CENPQ, CCDC59, SAPCD2, HNRNPK, ZFP62, USP1, TEX19, GART, PRPF38A, RPL35A, COIL, TMPO,
LINC00324, SUMO2, ZNF395, ARRB2, ST20-MTHFS, PIGX, ZNF664, SPEN-AS1, FAM81A, LIN9, NOL11, CNOT6, MND1, CWC22, NUP107, NXT2, SRSF3, GMPS, EPB41, ZBTB44, LINC01003, XPO1, METTL5, NODAL, RSL24D1,
ALDH3A2, RPL26, OLMALINC, CPSF6, FZD3, GDF9, JPH4, UBE2T, MAD2L1, CACYBP, RPL39, POT1, SFMBT1, NFYB, KHDRBS1, PPAT, HSP90AA1, FOXJ3, URI1, MDH1, PPP1CC, PARD6B, RPS29, DHRS2, NGDN,
PTTG1, LOC100507670, RFC4, CEBPZ, PRPF19, WDR75, NUCKS1, DLX4, DUS4L, MCM6, RPIA, ARL6IP1, LOC285074, LBR, NDUFB5, CLUL1, TMED8, PCNA, ANKHD1, LARP7, MED30, SLMO2-ATP5E, PARP1, APOBEC2, CCDC138,
HSP90AB1, PAIP2, PATZ1, GPLD1, ANKHD1-EIF4EBP3, NFATC3, AUNIP, EBAG9, OLA1, RBAK, HPRT1, BLTP3A, CEBPA, MSL2, TOMM6, GGA2, RUMY2, MAP3K9, ORC4, COXFA4, HMGB2, NUP37, RESF1, HNRNPC, DKC1,
PAK6, MIR4720, PLS1, EZH2, TTI1, SPARCL1, MCM3, PHOSPHO2, MTF2, MLLT6, CCNB2, CNBP, MRPS17, RPL24, PTPN2, ADNP, NACA, RPL31, IRX5, HMGN2, RDM1, LIPT1, RPS21, MIR600HG, STRBP,
ACVR2B, EAPP, ZNF26, TOPBP1, RNF144A, MRPL33, YTHDF1, ATP23, BIK, TADA1, OIP5, PARP16, GLO1, POC5, ARHGAP26, LOC100134822, AHCY, UPF3B, DNAJC2, HSD17B7, SLC25A5, PPP4R3B, MRPL3, RSPO1, PGAM5,
ERH, ALDH5A1, LOC100507656, POLA1, MIR600, PRMT3, TIFA, UCHL5, ISG20L2, AK2, NIFK-AS1, MCM2, CREB3L4, DCST1, GINS1, UNG, SUPT16H, PAXIP1-DT, FMR1, F11R, COQ8A, KMT5C, NDE1, NUDT21, EXOSC5,
ZNF92, CTCF, ATL2, MRPL11, THOC6, SUZ12P1, NIF3L1, INTS2, RPS20, MRPS18C, AP1AR, RLF, SNRPD2, TMEM182, BRME1, MIR4426, CFAP96, INTS14, PLLP, CYCS, PMCH, JADE3, MRPL42, CENPA, SPC25,
CDK18, LINC01144, COX7A2, RAD21, RIMKLA, XPO5, SLC37A4, SPAST, TRA2B, PRELID3B, RAD51AP1, MIF4GD, SSRP1, ANP32B, SNRNP200, SHMT1, HNRNPR, METTL21A, CEP70, METTL18, RHPN1, MCM9, TMC6, TMEM14B, HMCES,
STAMBP, SGO1, THEM6, ZNF273, SNRPD3, LRRC8B, RHPN1-AS1, PHF3, OSER1-DT, ZNF678, HMMR, CBX2, BTF3, HNRNPA3, CHKA, TAF4B, LOC100507250, ATP5PF, LOC100507599, MRPL1, SLCO4A1-AS1, SMC4, MACROD2, TRAF2, FAM162A,
AXDND1, SLC25A40, SMPDL3B, THAP9-AS1, CLNS1A, NTPCR, MSH6, LRPPRC, ARID2, NIPSNAP2, TMEM151B, GTPBP10, MIER3, MRPL48, LSM2, LRFN1, GTF2E1, WDR33, CDCA7, REL, ZNF19, LGALSL, RNF44, TBCA, UBXN2B,
RBBP6, PUM2, DUT, SP3, NDRG2, FANCI, CHRAC1, NASP, DHX9, COX16, ENSA, HMGN1, AMN, CSE1L, DPM1, FASTKD3, E2F2, NKAPD1, PPIL3, SSB, TDRKH, MAGOH, STX17-AS1, SPDYA, ASF1B,
FBL, RPGRIP1, PDCD10, RPL41, RFC2, PLAGL2, GINS3, TASP1, EYS, TMTC4, HSPA9, RPS6KA5, ANKRD31, RPL23, NANOS1, TMEM106C, TMEM258, SASS6, QTRT2, CRNDE, C10orf95

Gene list: HS 895.T
disease: melanoma (skin primary) (Cell Line Ontology, CLO_0004200)
